PMC11648501-evcna-2-3-202-SupplementaryMaterials.pdf-31-PGR_PGR
Homo sapiens, Harmonizome dataset Rummagene Transcription Factor Associations 2026

Study: PMC11648501
Set type: transcription factor
Association: gene-transcription factor associations from automated text-mining of biomedical literature
Measurement: association by text-mining

Genes (29):
- PHLPP2 (PH domain and leucine rich repeat protein phosphatase 2)
- PLAG1 (PLAG1 zinc finger)
- PPP3CA (protein phosphatase 3 catalytic subunit alpha)
- PRAP1 (proline rich acidic protein 1)
- PRKCD (protein kinase C delta)
- PRKN (parkin RBR E3 ubiquitin protein ligase)
- PROX1 (prospero homeobox 1)
- PTEN (phosphatase and tensin homolog)
- PTPN11 (protein tyrosine phosphatase non-receptor type 11)
- PTPN22 (protein tyrosine phosphatase non-receptor type 22)
- RALA (RAS like proto-oncogene A)
- RAP1B (RAP1B, member of RAS oncogene family)
- RASSF1 (Ras association domain family member 1)
- RASSF6 (Ras association domain family member 6)
- RGS16 (regulator of G protein signaling 16)
- RGS5 (regulator of G protein signaling 5)
- RNF2 (ring finger protein 2)
- RUNX1 (RUNX family transcription factor 1)
- SAMHD1 (SAM and HD domain containing deoxynucleoside triphosphate triphosphohydrolase 1)
- SIRT1 (sirtuin 1)
- STAT3 (signal transducer and activator of transcription 3)
- TCF4 (transcription factor 4)
- TERT (telomerase reverse transcriptase)
- TGFBR1 (transforming growth factor beta receptor 1)
- TGFBRAP1 (transforming growth factor beta receptor associated protein 1)
- TIMP1 (TIMP metallopeptidase inhibitor 1)
- TUSC3 (tumor suppressor candidate 3)
- TWIST1 (twist family bHLH transcription factor 1)
- VEGFA (vascular endothelial growth factor A)
